Phenotype: primary spermatocyte in meiotic anaphase I
Species: Drosophila melanogaster
Database: FlyBase phenotype annotations (phenotypic class, or the anatomical structure affected)
Description: Primary spermatocyte during meiotic anaphase I (GO:0007133).
Identifier: FBbt:00057149
Parent terms: is a meiotic primary spermatocyte

Genes whose perturbation gives this phenotype (1):
- Cap-D3 (Chromosome associated protein D3): Cap-D3<EY00456> PMID:18927632
